Organism: Homo sapiens
Source: Harmonizome dataset GO Biological Process Annotations 2015
Set type: biological process

Genes (7):
RYR2, SLC8A1, RYR1, RYR3, CHEK1, CASQ2, GSTM2

Gene set: cellular response to caffeine
Any process that results in a change in state or activity of a cell (in terms of movement, secretion, enzyme production, gene expression, etc.) as a result of a caffeine stimulus. Caffeine is an alkaloid found in numerous plant species, where it acts as a natural pesticide that paralyzes and kills certain insects feeding upon them. (Gene Ontology, GO_0071313)
Link: http://amigo.geneontology.org/amigo/term/GO:0071313
